Organism: Homo sapiens
Source: Harmonizome dataset GO Biological Process Annotations 2025
Set type: biological process
Association: gene-biological process associations from curated gene annotations
Measurement: association by literature curation

Genes (50):
SH3PXD2B MMP1 CTSS MMP13 CMA1 MMP14 NOXO1 ADAM10 DYRK3 MMP7 PLAAT1 PRSS58 KLK6 MMP12 GSN MMP2 PLG ELANE CTSV ADAMTS15 SMAD7 TMPRSS6 MMP9 CTSG MMP3
ADAM15 CTSK MMP10 ENG ADAMTS5 FURIN EXOC8 MMP11 MMP15 KIF9 TPSAB1 MMP8 FLOT1 TOX4 KLK4 LAMC1 ADAMTS4 PRSS2 KLK5 MMP19 RSPH6A NCAPG ADAM8 WASHC1 PLAAT3

Set: cellular component disassembly
A cellular process that results in the breakdown of a cellular component. (Gene Ontology, GO_0022411)
Link: http://amigo.geneontology.org/amigo/term/GO:0022411
